Organism: Homo sapiens
Source: ChEA3 tissue library, pancreas
Content: genes co-expressed with the factor in samples of this tissue

Co-expressed genes (300):
R3HDM2P2, C2orf80, RP11-34P1.1, RPS3AP4, RPL7AP60, RPL21P10, FUT2BP, BLZF2P, RFTN1P1, RPL13AP6, ELOCP22, CTD-2542C24.2, PANO1, DPPA3P2, GLUD1P2, GDF5-AS1, RP11-382D8.5, TERB2, C20orf144, SHC1P2, MTCO1P25, SLC7A13, AC027612.3, MINAR2, RP11-114G11.3,
RPL35AP33, HOATZ, CTD-2651B20.5, RP11-805L22.2, DUXAP7, RPS23P6, RP11-203I16.7, MAGEB10, RP11-231P20.6, RP11-844G16.1, OR51E2, FOXI3, POTEH, IARS2P1, SDR16C6P, AC012454.4, RPL12P43, OXCT2, ABCC6P2, RP13-130D24.1, RPL35AP31, CTA-242H14.1, RSPH10B2, INGX, PMCHL1,
GJA9, SNTN, RP5-961K14.2, RP5-859M6.1, CA6, CD300LD, APOF, CCN6, OGFOD1P1, RP11-480I12.9, KRTAP9-6, USP29, RP3-337H4.6, INSM2, USP9YP3, ZIK1P1, AQP11, RP11-51L5.2, HNRNPA1P72, RPL17P3, RSPH10B, RP11-690D19.1, CRIPTO, RP11-1016B18.1, CTD-2036J7.1,
CIBAR1P2, MTND1P10, RPL12P32, AC105339.1, OLAH, HMGN1P10, RP11-63A23.2, RP11-429P3.2, BEST4, RP11-339B9.1, NOTO, CTC-287O8.1, SCGB2A2, C16orf89, RP11-89K11.1, RP11-77H9.1, RP11-1348G14.1, RP11-366M4.15, CTC-539A10.7, LRRC10, UBE2Q2P16, AP000580.1, RP11-345J4.3, FTLP6, CTC-338M12.13,
RP11-486A14.1, RP4-800M22.1, RP11-266I3.1, RP11-266L9.1, SLC19A4P, RPL17P51, RP11-59H7.1, RP11-365O16.5, RP11-209M4.1, RP11-67P15.1, ASMT, RP11-466F5.6, GVQW1, SPESP1, RP11-106M7.4, RP11-30K9.1, NDUFAF4P1, RP11-294O2.1, YTHDF2P1, ETNPPL, AC019109.1, HMGB1P39, RP11-124D2.7, AKR1B10P2, DYNLRB2,
ADAM5, WASHC2FP, RP11-380G5.3, IGSF22, RP11-346I3.2, AL049794.1, RP1-217P22.2, RPL7AP14, LEP, RP11-360O19.5, ASB18, RP11-244N20.7, TRIM60, EIF5AP2, IGHVII-28-2, AC013474.4, YWHAEP7, LRRC37A11P, RP11-118F2.2, UNGP1, CTD-2501B8.1, RP11-492M23.2, WASHC2EP, WNT9B, RPL18P13,
RP11-126M14.1, RPS26P54, TRNAU1AP, RP11-99A14.1, RPS11P6, RPL23AP63, ZNF90P1, GPR12, ZNF716, RP11-462B18.1, ZNF566, MGAT4EP, MYL10, RP11-345K20.2, RP11-167N24.3, RP3-406A7.3, RHBG, RP11-81A22.5, HRH4, RP11-106D4.3, RP11-480I12.2, RP11-364B6.2, CRIPTO3, RP11-159F24.2, RP11-114F3.5,
NR1I3, CTD-2547L16.3, AC005176.2, CCDC38, GS1-309P15.4, RPL22P19, GUCA2A, RP11-401E9.3, RPL5P25, ATP1B4, TSGA13, RP11-804M7.1, RP11-203F10.6, DORIP1, RP11-534L20.4, RP11-165H4.2, OTUD6A, SLIRP-OT1, BRDT, RAD17P2, LRRC43, FLG2, RP11-570L14.1, RNASE4, RP11-613M5.2,
IQCC, ANGPTL5, CTB-134H23.3, ARHGAP42P4, NRL, AC008850.3, GAPDHP42, HMGB1P4, CROCCP4, CLEC3A, EXD1, AC241377.1, KRT18P24, ZNF101P1, RP11-451M19.2, OR1K1, BP-2171C21.6, POU5F1P5, RPS3P7, FDPSP3, RP11-492D6.3, AC010150.1, RP11-449I17.9, POTEB2, NUTF2P4,
CTD-2014B16.2, RP11-315D16.2, CTC-281M20.3, RP11-670E13.3, MTND5P7, OR2U1P, RP11-515C16.1, MTND4P7, RPL29P25, ACTBP8, RP11-39E3.5, RP4-799G3.2, DYNLT4, HMGB1P32, AC002310.17, MGAT4D, ARL2BPP10, RP11-216N14.7, AC009518.3, RP4-562J12.1, AC009518.2, LRRC72, SLC9B1P4, METTL21C, XXBAC-B476C20.10,
SLC9B1P2, FRG2HP, RP11-344N17.9, RP11-587D21.1, RPL12P27, ADAM3A, RP11-758G22.2, FRG1KP, SPANXD, CRYGC, HNRNPA1P19, RP11-236P24.1, CTC-543D15.1, ARHGAP42P5, RP11-9M16.3, AC009967.3, RP11-84O12.2, CTBP2P2, TEX30, RPL5P3, NLRP13, RP11-391J13.1, RP11-488L18.6, IL17D, RP11-687F6.4,
STMND1, ZNF487, RP11-423E7.1, BNIP3P28, NLRP8, AC073610.5, RP11-378J18.6, SETP10, PIWIL2, CSTL1, UBA52P5, PIWIL3, SNX25P1, AL354828.1, ETFBKMT, RP11-267J23.1, HMGB3P11, MDS2, H3-5, RPL29P2, CTD-2290C23.2, SPACA7, FRG2DP, RP11-465N4.2, SPANXN1

Transcription factor: NANOGNB (NANOG neighbor homeobox)
